GO term: AMP salvage
Species: Caenorhabditis elegans
Database: Gene Ontology annotations
Description: The chemical reactions and pathways resulting in the formation of adenosine monophosphate (AMP) from derivatives of it (either adenine, ADP or adenosine 3',5'-bisphosphate) without de novo synthesis.
Identifier: GO:0044209
Synonyms: adenosine monophosphate salvage; AMP biosynthetic process via salvage pathway
Parent terms: is a AMP biosynthetic process; is a purine ribonucleotide salvage
Aspect: biological process
Evidence codes: IBA biological aspect of ancestor; IEA electronic annotation

Genes annotated directly (2):
- adk-1 (Adenosine kinase): involved in, IEA
- aprt-1 (Adenine phosphoribosyltransferase): involved in, IBA; IEA
